Gene set: sinoatrial block
Species: Mus musculus (genes given as human orthologs)
Database: Harmonizome dataset MPO Gene-Phenotype Associations
Description: Disturbance in the atrial activation that is caused by transient failure of impulse conduction from the sinoatrial node to the cardiac atria. (Human Phenotype Ontology, HP_0012723)
Link: http://www.informatics.jax.org/searches/Phat.cgi?id=MP:0010520
Set type: phenotype
Association: gene-phenotype associations from phenotyping studies of knockout mice
Measurement: association by various assays depending on phenotype

Genes (12):
- DMD (dystrophin)
- GJA1 (gap junction protein alpha 1)
- GJA5 (gap junction protein alpha 5)
- HCN4 (hyperpolarization activated cyclic nucleotide gated potassium channel 4)
- HOPX (HOP homeobox)
- IDUA (alpha-L-iduronidase)
- IGHMBP2 (immunoglobulin mu DNA binding protein 2)
- LMNA (lamin A/C)
- SCN5A (sodium voltage-gated channel alpha subunit 5)
- SLC2A8 (solute carrier family 2 member 8)
- SP4 (Sp4 transcription factor)
- TBX5 (T-box transcription factor 5)
